Organism: Homo sapiens
Source: Harmonizome dataset GO Biological Process Annotations 2025
Set type: biological process
Association: gene-biological process associations from curated gene annotations
Measurement: association by literature curation

Genes (9):
- C1D (C1D nuclear receptor corepressor)
- FGFR2 (fibroblast growth factor receptor 2)
- PLA2G5 (phospholipase A2 group V)
- APOC2 (apolipoprotein C2)
- PDPK1 (3-phosphoinositide dependent protein kinase 1)
- FGFR3 (fibroblast growth factor receptor 3)
- ANGPTL3 (angiopoietin like 3)
- FGFR1 (fibroblast growth factor receptor 1)
- RGS2 (regulator of G protein signaling 2)

Gene set: regulation of phospholipase activity
Any process that modulates the frequency, rate or extent of phospholipase activity, the hydrolysis of a phospholipid. (Gene Ontology, GO_0010517)
Link: http://amigo.geneontology.org/amigo/term/GO:0010517
